microRNA set: Ism1
Species: Mus musculus
Database: miEAA, miRTarBase mature

microRNAs (6):
- mmu-miR-3105-3p
- mmu-miR-340-5p
- mmu-miR-344d-3p
- mmu-miR-344e-3p
- mmu-miR-3965
- mmu-miR-410-3p
